Organism: Mus musculus
Source: Enrichr library Allen Brain Atlas 10x scRNA 2021
Set type: marker genes of a cell type
Resource: https://portal.brain-map.org/

Up-regulated or higher (731):
1700030K09Rik, 2900026A02Rik, 3110039M20Rik, 4833439L19Rik, 4921511C10Rik, 4930556J24Rik, 5730455P16Rik, 9330111N05Rik, Aagab, Abhd17b, Abl2, Abraxas2, Ackr1, Acly, Acp2, Actr10, Actr6, Adam11, Adam15, Add3, Adk, Adprh, ADSS, Agfg2, AI314180,
Aifm3, Aip, Ak1, Ak4, Akap10, Akap13, Akirin1, Aldh3a2, Alg10, Amfr, Amn1, Anapc4, Ankhd1, Ankib1, Ankrd10, Ankrd13c, Ankrd28, Ano6, Anp32b, Ap1b1, Ap1g1, Ap3b2, Api5, Aqp11, Arhgef17,
Arhgef25, Arl14ep, Armcx3, Asb8, Ascc1, Ascc2, Asphd2, Asxl1, Atg12, Atg4c, Atosa, Atp2b3, Atp5f1c, Atp5mk, Atxn3, AU040320, Aup1, Bag4, Bbof1, Bhlhb9, Bmi1, Bod1l, Bola3, Borcs6, Brd1,
Brd2, Btbd2, C2cd3, Ca12, Cabp7, Cacna1i, Cacul1, Calcoco1, Camkk1, Camta2, Cand1, Capn5, Capns1, Carf, Carmil2, Casd1, Caskin1, Cbll1, Cbx1, Ccdc85b, Ccnl1, Ccnl2, Cd2bp2, Cdc16, Cdc27,
Cdc40, Cep170, Cep20, Cfap410, Cggbp1, Chd1, Chd4, Chic1, Chid1, Chmp1a, Chmp2b, Chordc1, Chtf8, Ckap5, Clint1, Clip2, Clip4, Clk1, Clns1a, Clvs2, Cnih1, Cnot2, Cnot3, Cntnap1, Commd8,
Copg2, Cops2, Cops3, Cops8, Cpeb1, Cpne6, Cpt1c, Crebzf, Crls1, Crppa, Crtc1, Crym, Csnk1d, Csnk2a1, Csnk2a2, Cstf2t, Cttn, Cul1, Cul4a, Cul5, Cyfip1, CYHR1, Cyth1, D630045J12Rik, Dad1,
Dalrd3, Dars1, Dcaf12l1, Dcaf8, Dclk2, Ddhd2, Ddx10, Ddx42, Deaf1, Decr2, Dennd11, Dennd1b, Dennd6a, Desi1, Dgke, Dhdds, Dhx30, Dhx36, Dicer1, Dnajc10, Dnajc11, Dnajc16, Dnajc18, Dnal1, Dr1,
Dstyk, Dync2h1, Dyrk1a, Eef1b2, Efna3, Egln1, Ehd1, Ehmt1, Eif3e, Eif3j1, Eif3k, Eif4b, Elavl1, Elp1, Elp2, Eml4, Eno1, Eny2, Epdr1, Epn2, Etf1, Ezh1, Faah, Fam110b, Fam117b,
Fam13a, Fam13c, Fam171a1, Fam171a2, Fam20b, Fam220a, Fbxl5, Fbxo2, Fbxo21, Fbxo36, Fbxo38, Fbxo41, Fech, Fgd4, Fgfr1, Fktn, Flnb, Flrt3, Fmr1, Fnbp1, Focad, Foxj3, Foxo1, Foxo6, Frzb,
Fsd1l, Fxr1, Ganab, Garem1, Gatd3a, Gdap1l1, Gdap2, Gdpd1, Gfm2, Gfra4, Ggt7, Gm21992, GM26551, GM28285, Gm45435, Gm48166, Gm8186, Gna11, Golga3, Gorasp2, Gosr1, Gpatch1, Gpatch2, Gpbp1, Gpbp1l1,
Gpkow, Gpr45, Gps1, Grk2, Grk3, Grsf1, Gtf2e1, Gtf3c3, Guf1, Gyg1, Hapln4, Hat1, Hdlbp, Hectd1, Hipk1, Hspd1, Icam5, Ifngr2, Ift74, Ift80, Ift81, Ikbkb, Immp2l, Ino80d, Insig2,
Ints3, Ints6, Ip6k2, Ipo11, Ipo7, Ipo9, Ist1, Itgbl1, Jkamp, Jun, Kbtbd11, Kcna1, Kcnc3, Kdm2b, Kdm4c, Kdm5b, Kif3b, Kifbp, Klhl12, Klhl15, Klhl22, Klhl24, Klhl26, Kndc1, Kpna4,
Kpnb1, Kri1, Krtcap2, Lamtor4, Laptm4a, Leng8, Letmd1, Lifr, Lin7c, Lman2l, Lmln, Lmtk3, Lrpprc, Lrrc20, Lrrc8d, Lrrn2, Lurap1l, Lyst, Lztfl1, Macroh2a1, Magee1, Man2a2, Manf, Map2k2, Map2k5,
Maz, Mbd3, Mbtps1, Mdh2, Mdp1, Med16, Memo1, Mesd, Metap2, Mettl15, Mettl23, Mfhas1, Mgat4a, Mgat4b, Micu1, Mindy3, Mink1, Mkrn1, Mlec, Mlxip, Mmd2, Mocs2, Mpdz, Mpp3, Mpv17,
Mpv17l, Mrpl10, Mrpl33, Mrpl48, Msh3, mt-Atp8, Mtfp1, Mtif2, Mtln, Mtmr3, Mtmr4, Mturn, Myef2, Myo5b, Naa15, Naa30, Naa38, Naaladl2, Napa, Nbr1, Nck2, Ncoa4, Drg1, Ndufa3, Ndufaf8,
Ndufc2, Nectin1, Nectin3, Nek9, Nexmif, Nf2, Nfkb1, Nkain4, Nme5, Nol6, Nolc1, Nono, Nop58, Nr4a3, Sf1, Nrbp2, Nt5dc3, Nucb1, Nudt16l1, Nudt21, Numa1, Nup214, Nvl, Nxf1, Orai2,
Otud4, Otud6b, P3h2, P4ha1, P4htm, Panx2, Paqr9, Parp6, Parp8, Parva, Pbx2, Pcbp1, Pcbp3, Pccb, Pcdh1, Pcgf3, Pdia3, Pdia6, Pdk2, Pdk3, Pds5a, Pdss2, Pfkl, Pgam5, Pgrmc2,
Phactr2, Phf6, Phkb, Pi4k2a, Picalm, Pigq, Pigx, Plagl1, Plch2, Plekha3, Plekhg5, Pmm1, Pnck, Pnma2, Pnpla7, Pnpt1, Poglut1, Polr2a, Polr2i, Polr2k, Porcn, Ppfia3, Ppib, Ppid, Ppp1r13b,
Ppp1r14c, Ppp2r3a, Ppp4r4, Ppp6r2, Ppp6r3, Prdm8, Prkaa1, Prkab2, Prkdc, Prmt7, Prpf19, Prpf40a, Prpf40b, Prpf4b, Prps1, Prpsap1, Prss36, Psen1, Psma3, Psmb4, Psmd11, Psmd14, Psmd5, Psmd9, Psme3,
Ptdss2, Ptov1, Ptpn3, Pxdn, Pygb, Rab21, Rab39b, Rab3ip, Rae1, Ralgps2, Rap2c, Rasa1, Rbbp4, Rbbp5, Rbbp7, Rbck1, Rbm10, Rbm27, Rbm4b, Rbm5, Rcbtb1, Rchy1, Rcor3, Reps1, Rerg,
Rexo2, Rgmb, Ric3, Rmnd5a, Rnf115, Rnf123, Rnf128, Rnf146, Rnf182, Rnf216, Rnf44, Rngtt, Rpe, Rpl15, Rpl31, Rpl36al, Rpl7a, Rpp21, Rps15a, Rps18-ps6, Rps21, Rps6kb1, Rraga, Rsl1d1, Rsl24d1,
Rspry1, Sacm1l, Sacs, Safb, Samm50, Sarnp, Scap, Scfd1, Sec11a, Secisbp2l, Seh1l, Sema4f, Setx, Sf3b3, Sfr1, Sfswap, Sfxn3, Sgpp1, Sgsm2, Sh3bp5, Shoc2, Shtn1, Sin3a, Sin3b, Sipa1l3,
Slc25a16, Slc26a4, Slc30a6, Slc33a1, Slc38a9, Slc4a7, Slc50a1, Slc68a1, Slc6a15, Slc9a1, Slit1, Slitrk3, Slmap, Smad4, Smarca4, Smim26, Snd1, Snhg20, Snrnp48, Snrpa, Snx1, Snx13, Snx2, Socs2, Sp3,
Spast, Spryd3, Spryd7, Sptb, Srp72, Srr, Srrt, Srsf10, Srsf4, Srsf6, Ssb, Ssr3, Ssrp1, Ssx2ip, St7l, Stag2, Stard3nl, Stard7, Stim2, Stip1, Stk3, Stk4, Strap, Strip1, Sugt1,
Supt6, Susd6, Suz12, Svbp, Synrg, Syt3, Syvn1, Tacc2, Taf15, Taf1d, Tasp1, Tax1bp1, Tbc1d19, Tbck, Tbpl1, Tceal3, Tceal5, Tceal6, Me1, Tcp1, Tead1, Tfcp2, Tgfbr3, Them4, Thoc2,
Thrap3, Thumpd1, Thyn1, Tia1, Tial1, Timcc, Timm22, Timm29, Tmcc2, Tmed7, Tmem135, Tmem19, Tmem201, Tmem242, Tmem250, Tmem33, Tmem59l, Tmem63b, Tmem80, Tnfrsf21, Tnpo2, Togaram1, Tollip, Tomm34, Tor1b,
Tpp1, Traf3, Trappc2, Trim23, Trim41, Trmt6, Trpm7, Tsc2, Ttc5, Ttc8, Tug1, Tulp3, Tut4, Twsg1, Tyw1, U2surp, Uba1, Ubac2, Ube2g2, Ube2j1, Ube2q1, Ube2q2, Ube2v2, Ublcp1, Ubr5,
Unc5a, Unkl, Upf2, Uqcrfs1, Uso1, Usp14, Usp45, Usp47, Usp5, Utp6, Vbp1, Vcp, Vcpip1, Vdac3, Vma21, Vps26b, Vps33a, Vps4b, Wapl, Wars1, Washc4, Wdr1, Wdr13, Wdr35, Wdr77,
Wdtc1, Wipi2, Wscd1, Wscd2, Wwp2, Xbp1, Xiap, Xpnpep1, Yipf5, Yme1l1, Ypel5, Ythdc1, Ythdf3, Zbtb11, Zbtb20, Zcchc14, Zdbf2, Zdhhc13, Zfhx2, Zfp207, Zfp280d, Zfp609, Zfp652, Zfp664, Zmiz2,
Zmym1, Zmym2, Zranb1, Zrsr2-ps1, Zscan18, Zzef1

Down-regulated or lower (13):
- Ntm (neurotrimin)
- Stmn1 (stathmin 1)
- Cntn3 (contactin 3)
- Marcks (myristoylated alanine rich protein kinase C substrate)
- Rph3a (rabphilin 3A)
- Pkig (protein kinase inhibitor, gamma)
- Dgki (diacylglycerol kinase, iota)
- Asic2 (acid-sensing ion channel 2)
- Kcnh7 (potassium voltage-gated channel, subfamily H (eag-related), member 7)
- Nap1l5 (nucleosome assembly protein 1-like 5)
- Cntn5 (contactin 5)
- Mef2c (myocyte enhancer factor 2C)
- Etl4 (enhancer trap locus 4)

Gene list: Mouse 292 CA3
